Organism: Drosophila melanogaster
Source: Alliance of Genome Resources curated wild-type expression

Genes expressed here (4):
- Gr58c (Gustatory receptor 58c): (adult stage, in situ reporter) PMID:36692370
- Gr33a (Gustatory receptor 33a): (adult stage, in situ reporter) PMID:25123314
- Ir76b (Ionotropic receptor 76b): (adult stage, in situ reporter) PMID:29231818
- Ir25a (Ionotropic receptor 25a): (adult stage, in situ reporter) PMID:29231818

Structure: bitter-sensing neuron of the leg
Sensory neuron that responds to bitter stimuli and innervates a taste bristle in the leg. These are characterized by expression of gustatory receptors Gr33a, Gr39a.a, Gr58c and Gr89a (Ling et al., 2014).
Identifier: FBbt:00048209
Parent terms: is a leg taste bristle ascending tarsal chemosensory neuron; is a bitter-sensing neuron
